# LN period neuron

Organism: Drosophila melanogaster
Source: FlyBase phenotype annotations (phenotypic class, or the anatomical structure affected)

Period (FBgn0003068) expressing neuron of the adult brain whose cell body is located in the cortical region between the medulla and the central brain neuropil.

Genes whose perturbation gives this phenotype (1):
- cyc (cycle): cyc<01> PMID:10725392; cyc<02> PMID:10725392

Further genes annotated to more specific terms (27):
Atf-2, Atpalpha, babos, Bx, cry, disco, Dscam1, Fbxl4, Fer2, Fmr1, GLaz, LpR1, mir-210, mir-263b, mt:ATPase6, nAChRalpha6, Nlg4, norpA, Nos, Pdf, Pdfr, Pink1, Rac1, Rh7, Rnb,
robo3, sli

Identifier: FBbt:00004044
Parent terms: is a adult CNS neuron; is a adult pacemaker neuron; part of adult brain
Child terms with annotated genes: LN Pdf neuron (14); LNd neuron (2); LNv neuron (28)
